# regulation of canonical Wnt signaling pathway (GO:0060828)

Organism: Danio rerio
Source: FishEnrichr library GO Biological Process GeneRIF Predicted zscore
Set type: genes predicted for the term from their co-expression with genes already linked to it

Genes (66):
ror2, smyd5, smarca4a, ssrp1a, ruvbl2, ybx1, sfrp1a, dld, sae1, vangl2, fgfr1a, alcamb, rac1a, ism1, cdt1, dlx3b, metap2b, etv4, selenoh, ctnna1, mthfd1b, ephb4b, yap1, rarab, ttk,
elavl1a, dtl, dvl2, prim1, prpf8, panx1a, lamb1a, id1, pcna, smo, wls, akt2, hells, fzd7a, nolc1, pard6gb, hcfc1a, snu13b, esco2, nog1, utp25, cdk2, arf1, boc, gpc4,
snai1a, ncaph, smad5, amotl2a, fgf3, slc16a1b, cad, hdac1, ctcf, ryk, ajuba, nucleolin, pes1, fbl, gspt1l, ddx39ab
